# Cachexia MP:0005150

Organism: Mus musculus
Source: Enrichr library MGI Mammalian Phenotype Level 4 2024
Set type: genes associated with a phenotype
Resource: http://www.informatics.jax.org/

Genes (110):
Abcb1b, Abl1, Aire, Alpl, Arih2, Asah1, Atp2a2, Atp7a, Atp8a2, Atxn1, Bace1, Bcl2, Bhlha15, Bub1b, C9orf72, Cacnb4, Cavin3, Cd74, Cftr, Cntn1, Col10a1, Ctsd, Ctsf, Ctsl, Cux1,
Dab1, Derl2, Dnajc11, Dsg3, Dst, Ednrb, Egfr, Elf3, Ercc2, Fan1, Foxj1, Foxn1, Foxp3, Fshr, Fto, Galc, Glb1, Cycs, Gpr132, Hacd2, Hells, Hgs, Hmbs, Hmgb1, Hmox1,
Hnf1a, Htr3a, Hydin, Ifit1, Ighmbp2, Il10, Il2, Il2ra, Inha, Inhba, Inpp5d, Kif26a, Lama2, Lhx3, Lmod3, Mapt, Mbd5, Mecp2, Med30, Mefv, Atr, Mmp14, Mrpl3, Mtm1, Ncoa3,
Ndfip1, Nfe2l2, Nkx2-3, Notch3, Nr1h4, Ostm1, Pax7, Pkp3, Plau, Plg, Ppargc1a, Pthlh, Ptprs, Rab8a, Rag2, Rb1, Relb, Ryk, Scgb1a1, Sclt1, Skil, Slc19a3, Slc40a1, Slc4a4, Tgfb1,
THUMPD3-AS1, Tnip1, Traf2, Trp73, Twist2, Twsg1, Wwox, Zdhhc13, Zfp106, Zmpste24
